Compound: PD140200
Species: Homo sapiens
Database: Probes & Drugs

Targets (5):
- DPP4 (dipeptidyl peptidase 4): covalent; biochemical pActivity 8.96
- DPP8 (dipeptidyl peptidase 8): biochemical pActivity 5.53
- DPP9 (dipeptidyl peptidase 9): biochemical pActivity 5.75
- FAP (fibroblast activation protein alpha): biochemical pActivity 5.82
- PREP (prolyl endopeptidase): biochemical pActivity 5.82
